Relations of Homo sapiens ATPAF1 in curated interaction databases, through Pathway Commons

ATPAF1 interacts with AARS2 (BioGRID) [PMID 34079125]; ACAD9 (BioGRID) [PMID 32877691]; ACADM (BioGRID) [PMID 31536960]; ACSM5 (BioGRID) [PMID 33961781]; AIFM1 (IntAct/BioGRID) [PMID 29568061, 34079125]; AKAP1 (BioGRID) [PMID 34079125]; ALDH9A1 (BioGRID) [PMID 31536960]; ATP5F1B (IntAct/BioGRID/HPRD) [PMID 11410595, 12206899, 28514442, 33961781]; AUH (BioGRID) [PMID 32877691]; AURKAIP1 (IntAct/BioGRID) [PMID 29568061]; BAX (IntAct) [PMID 19968986]; C1QBP (BioGRID) [PMID 32877691]; C8orf82 (BioGRID) [PMID 32877691]; CCDC90B (BioGRID) [PMID 32877691]; CLPP (BioGRID) [PMID 31056398, 32628020]; COX14 (IntAct/BioGRID) [PMID 29568061]; COX8A (BioGRID) [PMID 34079125]; CRYZ (BioGRID) [PMID 32877691]; CS (BioGRID) [PMID 32877691, 34079125]; DDX28 (BioGRID) [PMID 32877691]; DDX39A (BioGRID) [PMID 32393512]; DHRS2 (BioGRID) [PMID 33961781]; DHX30 (BioGRID) [PMID 32877691]; DIABLO (BioGRID) [PMID 31536960]; DIRAS3 (BioGRID) [PMID 34079125].
ATPAF1 interacts with DNAJC15 (BioGRID) [PMID 33957083]; DNAJC17 (BioGRID) [PMID 35831314]; DNAJC19 (BioGRID) [PMID 33957083]; ERAL1 (IntAct/BioGRID) [PMID 26186194, 28514442, 33961781]; EXD2 (BioGRID) [PMID 32877691]; FAHD1 (BioGRID) [PMID 33961781]; FASTKD2 (BioGRID) [PMID 32877691]; FASTKD3 (BioGRID) [PMID 32877691]; FASTKD5 (BioGRID) [PMID 32877691]; FH (BioGRID) [PMID 31536960]; FHIP2B (IntAct) [PMID 34882091]; FIS1 (BioGRID) [PMID 32877691]; FKBP8 (BioGRID) [PMID 32877691]; GATD3 (BioGRID) [PMID 32877691]; GFM1 (BioGRID) [PMID 32877691]; GFM2 (BioGRID) [PMID 32877691]; GNA11 (BioGRID) [PMID 35831314]; GRSF1 (BioGRID) [PMID 29395067, 32877691]; HIBADH (BioGRID) [PMID 31536960]; HINT2 (BioGRID) [PMID 32877691]; HSCB (BioGRID) [PMID 33957083]; HSPD1 (IntAct/BioGRID) [PMID 29568061]; HTRA2 (IntAct/BioGRID) [PMID 31617661]; IMMP1L (IntAct/BioGRID) [PMID 31617661]; IMMP2L (IntAct/BioGRID) [PMID 31617661].
ATPAF1 interacts with IRS1 (BioGRID) [PMID 35831314]; KDF1 (BioGRID) [PMID 33961781]; LACTB (IntAct/BioGRID) [PMID 31617661]; LONP1 (BioGRID) [PMID 32877691]; LRPPRC (BioGRID) [PMID 32877691]; MACROD1 (BioGRID) [PMID 33961781]; MALSU1 (BioGRID) [PMID 33961781]; MCL1 (IntAct) [PMID 19968986]; MCU (BioGRID) [PMID 32877691]; MCUB (BioGRID) [PMID 32877691]; MCUR1 (BioGRID) [PMID 32877691]; MDH2 (BioGRID) [PMID 32877691]; METTL15 (BioGRID) [PMID 32877691]; METTL17 (BioGRID) [PMID 32877691]; MGST3 (IntAct) [PMID 29568061]; MRM1 (BioGRID) [PMID 29568061]; MRM2 (BioGRID) [PMID 33961781]; MRPL11 (BioGRID) [PMID 32877691]; MRPL58 (BioGRID) [PMID 32877691]; MRPS12 (BioGRID) [PMID 32877691]; MRPS26 (BioGRID) [PMID 32877691]; MRRF (BioGRID) [PMID 32877691, 33961781]; MTCH1 (BioGRID) [PMID 32877691]; MTCH2 (BioGRID) [PMID 32877691]; MTERF3 (BioGRID) [PMID 32877691].
ATPAF1 interacts with MTG2 (BioGRID) [PMID 32877691, 33961781]; MTIF2 (BioGRID) [PMID 32877691]; MTIF3 (BioGRID) [PMID 32877691]; MTRES1 (BioGRID) [PMID 32877691]; MTRF1 (BioGRID) [PMID 32877691]; MTRF1L (BioGRID) [PMID 32877691]; MTRFR (BioGRID) [PMID 32877691]; NDUFS7 (IntAct/BioGRID) [PMID 28514442]; NGRN (BioGRID) [PMID 32877691]; OCIAD1 (BioGRID) [PMID 32877691]; OMA1 (IntAct/BioGRID) [PMID 31617661]; OTC (IntAct/BioGRID) [PMID 28514442, 32877691]; OXCT2 (IntAct/BioGRID) [PMID 28514442]; PARL (IntAct/BioGRID) [PMID 31617661]; PDHA1 (BioGRID) [PMID 34079125]; PDK1 (IntAct/BioGRID) [PMID 29568061]; PLGRKT (IntAct) [PMID 29568061]; PMPCA (BioGRID) [PMID 32877691]; PMPCB (BioGRID) [PMID 32877691]; PNKP (BioGRID) [PMID 35831314]; POGLUT1 (BioGRID) [PMID 35831314]; PTRH2 (BioGRID) [PMID 29568061]; PXMP2 (BioGRID) [PMID 34079125]; RAD18 (IntAct/BioGRID) [PMID 26496610]; RHOG (BioGRID) [PMID 31871319].
ATPAF1 interacts with RHOT2 (BioGRID) [PMID 32877691]; RIGI (BioGRID) [PMID 35831314]; RMDN3 (BioGRID) [PMID 32877691]; RPUSD3 (IntAct/BioGRID) [PMID 28514442, 32877691]; RPUSD4 (BioGRID) [PMID 32877691]; SH3BGRL (BioGRID) [PMID 34870550]; SLC25A46 (BioGRID) [PMID 32877691]; SSBP1 (BioGRID) [PMID 32877691]; SURF1 (BioGRID) [PMID 32877691]; TACO1 (BioGRID) [PMID 32877691]; TARS2 (BioGRID) [PMID 35831314]; TBRG4 (BioGRID) [PMID 32877691]; TEFM (BioGRID) [PMID 32877691]; TFAM (BioGRID) [PMID 32877691]; TMEM192 (BioGRID) [PMID 33545068]; TMEM70 (BioGRID) [PMID 32877691]; TOMM20 (IntAct/BioGRID) [PMID 29568061]; TOMM22 (IntAct/BioGRID) [PMID 29568061]; TOP3A (BioGRID) [PMID 33961781]; TRAP1 (BioGRID) [PMID 34079125]; TRIM67 (BioGRID) [PMID 36215168]; TRMT61B (IntAct/BioGRID) [PMID 29568061]; TRUB2 (BioGRID) [PMID 32877691]; TSFM (BioGRID) [PMID 32877691]; TUFM (BioGRID) [PMID 32877691].
ATPAF1 interacts with VWA8 (BioGRID) [PMID 32877691]; YARS2 (BioGRID) [PMID 33961781]; YBEY (IntAct/BioGRID) [PMID 28514442].